Organism: Homo sapiens
Source: MSigDB 2026.2.Hs, GO cellular component

Members (16):
ANO6 BRSK1 CHRFAM7A CHRM1 CHRM2 CHRNA10 CHRNA5 CHRNA7 CHRNA9 CHRNB4 DLGAP3 DLGAP4 GPR151 KCNB1 NEFL PLD1

Gene set: GOCC_CHOLINERGIC_SYNAPSE
cholinergic synapse
Exact source: GO:0098981
